Organism: Homo sapiens
Source: Enrichr library Rummagene kinases
Set type: gene sets mined from supplementary tables of open-access papers
Resource: https://rummagene.com/

Genes (1050):
EPB41L1, FKBP15, CANX, NAB2, CPSF7, TNS4, PDLIM2, RB1, H1-10, TBC1D2B, SNRNP200, CLUH, KHSRP, CBX3, EIF4G2, BAG3, FAM114A1, ATG16L1, LEO1, RERE, DEK, SETSIP, FOXK2, ZZEF1, TAOK3,
TGFB1I1, YAP1, ZNF382, SRSF4, DTNBP1, DOCK1, ATF7IP, CLK3, ARHGAP12, ANKRD50, COPRS, BRD4, STIM1, SEC62, RBM6, CEP43, PEBP1, CLINT1, PPP1R12A, SMC4, PSMD1, DBNL, SMG1, ZRSR2, RLIM,
RAB11FIP1, TMEM154, ALKBH5, PRPF40A, FHOD3, VCL, MCM4, PCDH1, NSUN2, OXSR1, PLEKHG5, NCOR2, NSFL1C, CDC42BPA, CAD, SCAF8, SLC26A2, AKAP13, ANKRD17, RSL1D1, CLN3, ZC3HC1, ATP1A1, DTD1, ARGLU1,
MYCBP2, PXN, HNRNPCL1, PML, TRIM16, FOXK1, WDR26, PFKM, IRF2BPL, KDM1B, JPT1, PLEKHA6, RBM17, TPI1, SUMO1, SPAG9, PRCC, RAB11FIP5, ARHGEF10, MAP3K20, ATP11B, TMEM131, TNS3, JUNB, PPP1R3D,
UBE2O, NFIA, RIN1, ALG3, CBX8, USP20, CCDC9, DDX23, FAM234A, PHLDB2, CEP170B, TOP2A, PFKP, SSH1, DDX54, CTTN, UBE2E3, IWS1, IRF2BP2, STXBP5, RAD23A, PPA2, LMNA, FOXC2, SF3A1,
SAMD4A, FXR2, HSF1, GATAD2A, SMC3, PLA2G4A, CLASP2, ZC3H15, SRRT, IL1RAP, CLIP1, SP110, BRD9, DDX46, EIF2S2, SQSTM1, EDC4, CD276, RFTN1, GTF3C2, PRP4K, OTUD5, NACA, PLEC, MYO9B,
TP53BP1, STUB1, GPHN, ZCCHC8, C2CD2L, NCK1, CDC25B, VCPIP1, MED1, TRIM28, USP14, DENND4C, WDR20, SEC31A, BCL9L, RALY, AP3D1, MVP, MAP4, TCOF1, MTOR, CDK13, AMOTL2, TGOLN2, PHF6,
LARP1B, KANK2, CHD4, LMO7, NAV1, FLCN, PI4K2A, SGPP1, FAT1, EIF4B, PTDSS1, SH3PXD2A, EIF4E2, SP100, PBXIP1, POGZ, RBM34, STK11IP, SRRM2, BOD1L1, PAK4, SLTM, CHERP, TOMM70, TRMT10A,
HNRNPCL2, PDXDC2P, EIF2B5, UBE2J1, BUB1, BCL7C, HNRNPU, NAV2, IBTK, CAMKK2, ZBTB21, ZNF281, HMGA2, THUMPD1, HMGN3, KIF1C, ARID1A, EPRS1, ADAT1, UCK2, XRCC1, FLII, SLC6A15, PPHLN1, NCAPG,
SPATS2L, ZNF638, PHC3, STK10, HMGN1, SPACDR, SSH3, ZC3H13, NDRG3, DNAJC1, CCNK, TP63, TBC1D5, DSTN, CIRSR, GBF1, MDC1, ATG9A, CDK7, ELOA, CCDC137, ZMYND8, NSMCE3, SLU7, SRSF9,
PLEKHG2, YTHDC1, ZNF687, PRRC2A, BABAM1, AKT1S1, THRAP3, TMPO, PTPN2, CAMSAP2, PSMA3, STMN1, HDAC1, BRF1, CIC, CCDC86, BCL7B, CHD3, POLR2A, TPR, CARHSP1, EPN2, CHAMP1, UBAP2L, SCAF1,
SCRIB, PALLD, PDXDC1, BAP1, TJAP1, EHD2, RICTOR, NDRG1, PITPNM3, ZC3H18, CDK11B, DIS3L2, U2SURP, DPM1, KLC1, JPH2, VPS4B, PRPF38B, DCAF5, AFTPH, PHIP, RABGAP1, CTNND1, ADD3, SRP72,
RAB8A, PHF2, TBC1D10B, LIG1, PPP4R2, KANK1, CHD9, COL17A1, GORASP2, TRIP10, RABL6, MAPT, SRGAP1, TLE3, PSIP1, DDX41, DPYSL2, SPTAN1, NCAPH, APC, TJP2, HNRNPA1L3, CNOT12, PYGO2, NHSL3,
SEPTIN9, TP53BP2, H1-3, LIMA1, VPS13D, SRSF1, DYNC1LI1, PWP1, PCF11, ARHGEF12, U2AF2, EIF4EBP1, GTSE1, CBX1, SREK1, BAIAP2L1, HSP90AA1, USP6, RPS6, DBN1, DENR, HNRNPD, PARG, MYBBP1A, CFL1,
ZFP36L2, DGCR8, ANKLE2, HDAC2, NOP56, RBBP6, TRERF1, GALNT7, CASKIN2, DDX51, SIRT1, RPL27A, GIGYF2, PTPN14, TNRC6B, NIBAN2, ABLIM3, EPS15L1, PKP2, PGRMC1, BRAF, KCTD12, STT3B, CTR9, ITSN2,
PBDC1, MPRIP, NECTIN1, ACLY, SRSF2, VPS13B, AGFG1, NOLC1, AKT2, ARFGEF2, MISP, DOCK5, KDM1A, DVL3, SLC26A6, AJUBA, ANO6, STIP1, IGF2R, CDS2, ASAP1, PLCB3, ARHGAP5, DPF2, WBP4,
PKM, ZRSR2P1, USP24, ADNP, ABCF1, STRIP1, ABL2, EPS8, CDS1, SAMD4B, HNRNPA1L2, TALDO1, AKAP12, SLK, RPL14, KHDRBS1, BCR, RAD18, LARP1, GAS2L1, MAP3K2, VPS51, KTN1, GTF3C1, EIF4ENIF1,
TUT4, TGS1, HERC1, NASP, LASP1, WTAP, RRP1B, ZC3HAV1, EIF2A, AGAP3, PRKAR2A, AKAP8L, MTDH, PRPF38A, RIF1, SH3PXD2B, PAK3, KPNA3, APIP, IRF2BP1, ATP2B1, DDX24, ZNF106, XPO4, SORBS2,
NUCKS1, PTPN12, FNBP4, LMNB2, MCMBP, RBM39, PTPN13, SRRM1, CWC25, H1-2, LUZP1, WDR44, DMTN, SEC16A, TEX2, RPL18A, PCM1, PPFIBP1, STRN3, TRA2B, DTL, CSTF2, DOCK7, WDHD1, CNKSR1,
TANC2, ERBIN, API5, LRWD1, RALBP1, ACSS2, WWP2, FIP1L1, RBM12B, CLNS1A, SNIP1, WDR43, NUP88, PABIR2, PELP1, SRGAP2, RANBP2, PARVA, NUMA1, MAGI3, SAAL1, HSPA8, MLLT1, NPM1, CEP350,
RCC1, TRPM7, ZC3H4, VIRMA, TAOK1, WDR33, RABEP1, JMJD1C, NHERF1, PDLIM4, ASPH, TMCC1, PAK2, CTTNBP2NL, ZMYM4, MARCKS, EXOC1, SORBS3, FLNA, SLC39A7, TRIP12, LRRFIP1, ARHGAP45, LRRFIP2, ILF3,
EVPL, SERBP1, RBL1, PAFAH1B2, AHNAK2, NCOR1, HDAC4, DSP, WAC, PRKAB1, RETREG3, CDK12, OSBP, NFKB1, USO1, MACF1, H1-4, SRFBP1, RNF4, OGFR, SPEN, RPS6KA1, TBC1D9B, GTF2F2, LARP4,
GLCCI1, MON1A, PPID, CIAPIN1, RALGAPA1, CFL2, NELFB, HELZ, ESYT2, NUCLEOLIN, CCNL1, LBR, NKAP, USP32, HPCA, TBC1D4, GYS1, MAST2, ZRANB2, GTF2F1, NUFIP2, MICALL1, FBXO42, CLASP1, PROB1,
HDLBP, ITPKB, RELCH, RRBP1, PRKAR1B, ZDHHC5, EPS8L2, CDKN1A, RFC1, LARP7, ANK2, SET, CAV1, OSER1, UIMC1, PLEKHA7, DYNC1LI2, HSP90AA4P, ARHGAP17, NRBP1, ZFC3H1, ATXN2L, KAT8, MCM2, SYMPK,
CD44, RTN4, PTPN3, SUPT6H, AKAP17BP, HSPA4, MORC2, ZBTB7A, RUNX1, PACS1, NFIC, MAP1S, FARP1, DIDO1, FKBP5, RMDN3, RPAP3, DROSHA, TXLNA, MEPCE, ZC3H11B, PDCD4, RNPS1, SIK3, RIOK1,
CD2AP, DFFA, LIN54, SRPK1, CSNK1D, SSB, KNOP1, MRTFA, DHX57, CPSF6, GPS1, HSPB1, SRPK2, PRKCD, ITPR3, EML4, ERCC6L, MAP2K2, GCFC2, ATRX, KIAA0930, VCAN, SGTA, PARN, LEMD2,
HNRNPA1, SRSF6, RAPGEF6, UHRF2, ZNF768, TLN1, RBM12, NAP1L4, PRKD1, SH3KBP1, APBB2, PPP6R3, THOC2, AMOTL1, LSM11, ZBTB38, KRI1, CDC5L, MYO1C, NCAPH2, MAP3K7, PIEZO1, MICALL2, BAG4, REPS1,
BUB1B, ERC1, GMIP, STARD13, RPRD2, IGF2BP2, RPL28, CDC7, DHX16, USP8, HABP4, ELAC2, HEXIM2, CHAF1B, NFIB, SF3B2, EIF5B, FMNL2, TJP1, SNRNP70, BLOC1S3, PI4KB, CCDC6, CDC42BPB, EIF4A3,
SOS1, ARL6IP4, HNRNPK, NEDD4L, TNRC18, CAVIN1, BCLAF1, DDX20, PROSER2, RNPEP, TPD52, PRPF3, DOCK9, MYO18A, NAA10, BCL10, PUM2, TRA2A, RAF1, PPIG, MYH10, NOP2, MYH9, ARHGAP32, AKAP17A,
ARHGEF11, SRSF11, HNRNPCL4, DDX21, SACK1G, PYHIN1, LRP1, ZNF185, LARP4B, OSBPL11, RANBP3, UBR5, FLNB, PPFIA1, NCBP1, SRSF5, EBAG9, DSN1, PNN, C2CD5, ADAR, SPTBN1, HNRNPC, TCEA1, COBLL1,
SLC38A1, EPB41L4A, ATF2, TFIP11, SIPA1L1, UPF1, CACTIN, PALM2AKAP2, ANLN, FAM53C, RIOK2, GNL1, HIRIP3, SLC4A7, MKI67, LUC7L2, GPATCH2, HDGFL2, ZHX3, WIZ, G3BP1, ZC3H11A, FRMPD3, MATR3, KIF14,
PTMA, CDK9, SCAF11, GLI3, PRKAR1A, CPD, TACC2, CNOT2, CAVIN2, BUD13, MAP1B, PSMD2, ESF1, SSR3, HDGF, LPIN1, NUP98, EEF1D, PBRM1, TOP2B, PHRF1, RBM33, CDC42EP4, ANP32B, SIN3A,
UTP18, DKC1, SRSF10, ARHGAP35, SLAIN2, SNW1, TRIM16L, NOP58, UBE2E2, ZNF446, ANKRD13D, HECTD1, NOB1, NUP214, PGM1, PRKAA1, CDC23, BIN1, MAP3K6, SEC61B, UBR4, OSBPL5, MIDEAS, FNBP1, BAG6,
CWC22, SMARCA2, CNOT3, PEAK1, SF3B1, TCF12, FXR1, USP39, RSRC2, CAP1, KMT2A, RBM15, ARAF, HMGA1, MSH6, RPTOR, GPATCH8, PHF10, LAS1L, EXOSC9, RNF20, CTPS1, INTS12, SCLY, ZNF592,
VPS4A, POLR1F, TOX4, LSM14A, RTKN, CAP2, CASC3, F11R, KAT7, UBA1, RALGPS2, EHBP1, SRSF3, SVIL, RERG, IRS1, PIKFYVE, WNK1, RBM10, EHBP1L1, COPB2, SLC7A5, LIMCH1, ZFYVE19, SNX17,
TMEM237, LSR, GSE1, WAPL, CEP170, KIAA1143, ATN1, SART3, NHSL1, NRDC, NMT1, RCOR1, PKN1, FAM110C, LMNB1, TCEAL5, CARMIL1, ITGB4, RBM25, PPP2R5E, AAK1, SMARCC1, RRP12, PGM3, H1-5,
CCNY, AP3B1, PIMREG, FNBP1L, DDX18, XRN2, RPL13, ZYX, CCAR1, NAF1, AP2M1, YBX1, TMF1, BCL2L13, CLCC1, BAZ1B, SMARCC2, DNAJC5, KIAA1671, BLTP3B, AFDN, CCDC9B, RALGAPA2, TOR1AIP1, GIT1,
BASP1, POP1, ZEB1, MAP4K4, MAP2, SACK1H, POLA2, LRBA, LAD1, MAP7D1, TCEAL3, CUL4B, ARHGEF2, PWWP2A, LRCH1, GOLGA4, TOP1, SLC20A1, NMT2, NEDD1, GTF3C3, USP16, TRPS1, NGDN, EI24,
HUWE1, TOE1, AFF4, ZFR, STOM, CDK11A, POLR3C, ARRB1, YBX3, NOC2L, RPL34, OTUD4, BIRC6, PRKRA, GTF2I, SLC30A1, FOXO1, PDS5B, MEF2D, SETD2, SLIRP, MIER1, PRRC2B, SMARCAD1, SRSF7,
ADD1, WARS1, AKT1, PNISR, PHACTR4, IRS2, HSPA5, PAK1, ERCC5, UNC45A, AKAP11, SLC20A2, MINK1, PAPOLA, NOL8, JPH1, KAT5, FRMD6, ACIN1, TRAFD1, RRAS2, MNDA, EAF1, TMX1, NCOA5,
PPP4R3A, NF1, MIA3, TPD52L2, PDZD2, KLC2, CAMK2D, ARHGEF16, PPP2R5A, KPNA2, EIF4G1, RNASEH1, UFL1, SNTB2, NEO1, SCAF4, ARHGDIA, SLC16A1, SCAMP3, MECP2, PA2G4, GOLIM4, SON, PLEKHA2, RASAL2,
PRRC2C, EIF4G3, MADD, HTATSF1, PRKD2, DEF6, PPP1R7, THOC5, SAFB, DNAJC2, ZNF609, PTBP1, FCHO2, ZNF318, COPA, AHNAK, TOM1, HMGCS1, DNM1L, SUSD5, ARHGAP21, MARK3, PCYT1A, PHLDB1, EDC3

Gene set: PMC9217955-41598 2022 14933 MOESM6 ESM.xlsx-AKT Kinase Assay-Gene Names AKT1
Study: PMC9217955
